Organism: Mus musculus
Source: Alliance of Genome Resources disease annotations
Evidence codes: IEA electronic annotation

Associated genes (1):
- Msh4 (mutS homolog 4): implicated via orthology, IEA based on MSH4 (Hsa)

Disease: spermatogenic failure 2
A spermatogenic failure that is characterized by azoospermia or severe oligozoospermia that has material basis in homozygous or compound heterozygous mutation in the MSH4 gene on chromosome 1p31.
Identifier: DOID:0070164
Synonyms: ASG; aspermiogenesis factor; SPGF2
Parent terms: is a autosomal dominant disease; is a spermatogenic failure
